Organism: Homo sapiens
Source: Enrichr library Rare Diseases GeneRIF Gene Lists
Set type: genes associated with a disease
Resource: https://www.ncbi.nlm.nih.gov/gene/about-generif

Genes (79):
- SERPINI1 (serpin family I member 1)
- CLN8 (CLN8 transmembrane ER and ERGIC protein)
- ATP6V0C (ATPase H+ transporting V0 subunit c)
- POLG (DNA polymerase gamma, catalytic subunit)
- DVL2 (dishevelled segment polarity protein 2)
- HSPB1 (heat shock protein family B (small) member 1)
- TP53 (tumor protein p53)
- EPM2A (EPM2A glucan phosphatase, laforin)
- ATP7A (ATPase copper transporting alpha)
- KIF5A (kinesin family member 5A)
- SNCA (synuclein alpha)
- ATXN1 (ataxin 1)
- TPP1 (tripeptidyl peptidase 1)
- KCNC1 (potassium voltage-gated channel subfamily C member 1)
- UBD (ubiquitin like modifier D)
- C9orf72 (C9orf72-SMCR8 complex subunit)
- COL6A2 (collagen type VI alpha 2 chain)
- AR (androgen receptor)
- FOLR1 (folate receptor alpha)
- PRICKLE1 (prickle planar cell polarity protein 1)
- GPR37L1 (G protein-coupled receptor 37 like 1)
- PYGB (glycogen phosphorylase B)
- CTSS (cathepsin S)
- AFG3L2 (AFG3 like matrix AAA peptidase subunit 2)
- NHLRC1 (NHL repeat containing E3 ubiquitin protein ligase 1)
- PRKCG (protein kinase C gamma)
- GSTM1 (glutathione S-transferase mu 1)
- MT-ND5 (mitochondrially encoded NADH dehydrogenase 5)
- GSTP1 (glutathione S-transferase pi 1)
- PRKCD (protein kinase C delta)
- ATXN3 (ataxin 3)
- KCTD7 (potassium channel tetramerization domain containing 7)
- ARX (aristaless related homeobox)
- LMNB2 (lamin B2)
- SPTAN1 (spectrin alpha, non-erythrocytic 1)
- STUB1 (STIP1 homology and U-box containing protein 1)
- MT-TK (mitochondrially encoded tRNA lysine)
- ATN1 (atrophin 1)
- CTSB (cathepsin B)
- ATXN8OS (ATXN8 opposite strand lncRNA)
- TYROBP (transmembrane immune signaling adaptor TYROBP)
- EPM2AIP1 (EPM2A interacting protein 1)
- CSTB (cystatin B)
- AGL (amylo-alpha-1,6-glucosidase and 4-alpha-glucanotransferase)
- GBA1 (glucosylceramidase beta 1)
- DCP1A (decapping mRNA 1A)
- TNFRSF1A (TNF receptor superfamily member 1A)
- PRKAB2 (protein kinase AMP-activated non-catalytic subunit beta 2)
- MECP2 (methyl-CpG binding protein 2)
- GSTT1 (glutathione S-transferase theta 1)
- MMP1 (matrix metallopeptidase 1)
- CA8 (carbonic anhydrase 8 (inactive))
- PPP1R3D (protein phosphatase 1 regulatory subunit 3D)
- TRMU (tRNA mitochondrial 2-thiouridylase)
- SCARB2 (scavenger receptor class B member 2)
- NFU1 (NFU1 iron-sulfur cluster scaffold)
- MT-TL1 (mitochondrially encoded tRNA leucine 1 (UUA/G))
- CACNA1A (calcium voltage-gated channel subunit alpha1 A)
- TBP (TATA-box binding protein)
- CLN6 (CLN6 transmembrane ER protein)
- TNFRSF1B (TNF receptor superfamily member 1B)
- NNAT (neuronatin)
- GBA2 (glucosylceramidase beta 2)
- PPP1R3C (protein phosphatase 1 regulatory subunit 3C)
- TXN (thioredoxin)
- ASAH1 (N-acylsphingosine amidohydrolase 1)
- ATXN2 (ataxin 2)
- TNF (tumor necrosis factor)
- OPTN (optineurin)
- MT-CO2 (mitochondrially encoded cytochrome c oxidase II)
- GAMT (guanidinoacetate N-methyltransferase)
- PRKAB1 (protein kinase AMP-activated non-catalytic subunit beta 1)
- MT-ND6 (mitochondrially encoded NADH dehydrogenase 6)
- GSTA1 (glutathione S-transferase alpha 1)
- HIPK2 (homeodomain interacting protein kinase 2)
- CARS2 (cysteinyl-tRNA synthetase 2, mitochondrial)
- TRIM32 (tripartite motif containing 32)
- COQ5 (coenzyme Q5, methyltransferase)
- GOSR2 (golgi SNAP receptor complex member 2)

Gene set: Progressive myoclonic epilepsy
